Cell type: Dorsolateral brain cells, Brain
Species: Ciona intestinalis
Database: singleCellBase
Papers: Single-cell transcriptome profiling of the Ciona larval brain
Tissue: Brain

Markers, PMID 30392840 (5):
syt1, Celf5, Celf3, Celf4, R1bp1
